# hsa-miR-30b-3p (part 2 of 2)

Organism: Homo sapiens
Source: DIANA-TarBase v9

Targets supported by HITS-CLIP, continued:
FIG4, SEPT5-GP1BB, NUP88, UBE2F, CYFIP1, ENSG00000289690, MIER1, TUBB, RASAL1, OLFM3, COQ6, HOPX, ARPP21, SIRT1, ENSG00000285238, FN1, ENTREP2, NFE2L2, PCDH19, NOC3L, ATP8A2, LYPD6, PCDHGB5, MATCAP2, VEZT,
GSK3A, HMCN1, RACGAP1, PAPOLG, CDKN1A, KIAA1586, ADGRL1, ZHX2, IKBKG, ISCA2, CAPZB, TSPAN9, EDC4, NID1, RRAS2, FEN1, B3GAT3, CBX3, NUDCD3, ENSG00000256950, ETV1, RPS6, FUT8, ITSN1, ENSG00000288000,
SLC35A4, CARS1, ADCYAP1R1, HECW1, SMARCA2, COG1, SDC1, RAVER1, NRDC, ARHGAP32, CTDSP2, CLINT1, GRM3, TARS2, ERF, RERE, ST14, SOX5, EDEM2, SOS1, ATG101, GLRB, IPO9, QTRT1, ARB2A,
KAZN, RPRD2, LARP1, NAALADL2, RPF1, REPS2, OSER1, THADA, ENSG00000285000, ITGB2, PCDHGC3, SLC7A8, RNF169, ISG20L2, CDC5L, DTD2, SYDE2, MSX2, ESCO1, HIVEP2, NEO1, TPR, MTX3, RRAS, FOXP4,
ATAD2, RAB11FIP3, GALNT16, CACNB4, SENP1, USP35, GMPR2, CRYM, SETD2, PHETA1, ILRUN, RBMS1, CDON, D2HGDH, DBR1, ATP5MF-PTCD1, ROCK2, PCDHA6, RELN, EWSR1, PRDM11, NLGN1, LRRC49, ZSCAN29, LRP12,
BRD1, MAP1LC3A, RNF214, TTC28, GSPT1, SF3B4, UBE2D2, SNRNP70, WWC2, TRIM24, TNPO2, PLXNB1, AVL9, ARL5B, SH2B3, AQP1, XPO7, DERA, C2orf68, ZMIZ2, RSBN1L, VPS13C, LAMC1, TRMT10C, PTPRR,
EPHA6, RAB22A, ATP5MC1, COBLL1, ARMH3, GLO1, TP53BP1, COL1A2, BLTP1, MUC5B, FANCD2, TMEM120A, INTS9, KHSRP, SFSWAP, ENSG00000288637, ENSG00000288053, CCDC184, FMNL1, FBXW8, UBFD1, CSNK2A2, HEATR5A, CACHD1, UBA52,
EOGT, PSME3, GABRB2, PDGFRB, USP15, MDGA2, CHMP7, PPM1F, ANKFY1, ANKLE2, XPOT, PDF, SCAI, NCEH1, SPTBN1, HEBP1, CCT7, PLP1, EXOSC6, DNHD1, NHSL2, SLC8A1, USP1, SPECC1L-ADORA2A, BRD3,
NOAZFP, DDX31, LRRC4, FUS, S1PR3, SDK2, PRP4K, CORO1C, SPOCK2, CDK1, FZD3, DAAM1, RWDD1, AGFG1, TRIM38, GUF1, PCDHA8, SYF2, DCC, SALL1, TMEM164, CBLB, APC, KLHL2, WNK2,
CCDC92, FBXL16, ALG10B, AKT3, FAM171B, CARNS1, RFFL, ADD2, PLEKHG6, KDM5B, TTN, PRR36, ARID1B, CAMTA1, PDS5A, MBNL3, IL13RA1, RUSC2, PMPCB, ENTPD6, KDM4A, CHAC1, CDC16, RBM23, NPC1,
RSBN1, SETBP1, CHD4, RDH11, NRXN3, RAD23B, SNRPB, NCOA2, FAM171A1, RBBP9, PDLIM3, SNRNP27, PKP4, CSPG4, SORBS2, TASOR, YWHAZ, ENSG00000124593, SLTM, NHSL3, GPATCH2, ITCH, MPZL3, FBXO28, RBM15,
ARIH1, ZFYVE26, ENAH, MAP2K7, BAG1, HSDL1, MVD, TRIP12, ECE1, KLF15, AP2B1, WDR91, PLXND1, FRMD4A, TADA1, SUN1, IPO13, RBM48, ISOC1, CSF1R, GEMIN4, TMEM63A, SACM1L, OGT, APLP1,
PFKFB2, EPS15, PRKCG, CCND3, SLC6A15, PGAP4, ENSG00000285505, NR2C2, MRPS35, BANF1, OAZ2, NPRL3, USP9Y, LRIG1, DAPK1, PANX1, NOS1, ZNF410, PTCD2, PCDHAC1, ARIH2, PIM3, ZNF592, CDK13, EIF3H,
ENTREP3, AP3S1, TANC1, MBTPS2, XKR4, MKKS, KAT6A, STARD7, UCP2, RUBCN, PIAS2, HOXC11, APBB2, MXRA7, TMEM35A, ENSG00000284989, OPRM1, DENND4B, MDFI, PCDH9, EPHX1, AK3, FBH1, EP300, GTF3A,
RPN1, ENSG00000260342, FOXA1, TMEM38B, MAST3, CNOT6L, SERGEF, CYGB, CS, SYPL1, PCDHGC4, XIRP2, SLITRK4, IGFBP4, ENSG00000260272, SAMD4B, CEP57, IPO7, SLC4A4, MBOAT2, ARMCX3, AMOT, INTS10, GTF3C1, INAFM1,
PAXBP1, PAPSS1, MREG, YIF1B, RMND1, HAUS6, FRRS1, GATC, CELSR1, CENPN, TBC1D9B, DOCK6, SEMA6A, ERP29, DTNA, DCLK2, SNX5, MT-CO1, ALDH18A1, COPA, DTNB, STC2, SHANK1, DNAJC6, C11orf87,
CPT1B, CCDC117, CLPTM1, SYNDIG1L, SYN3, DNAJC8, MAML1, PIGA, DAPK3, TOX, TOB1, ATP2A3, CSNK1G1, DXO, KIAA1549L, CYFIP2, EIF1, CEP350, RAB6A, GSTM3, CX3CL1, HEY1, LDB3, KIF1A, MRPS26,
HCN1, CBX6, ZNF384, RPS15A, SOS2, PHC2, NME1, GLDN, SLC23A2, EPS15L1, GLRA3, P2RX7, CLU, ATP2A2, ABCF1, MACO1, DAGLA, LAD1, CCNO, PTBP1, TIMM21, ELAVL4, PLD6, UBE2R2, LRRN3,
RHOA, TBC1D24, ANP32A, ANK3, NBDY, PRRC2B, CNTNAP4, DISP2, OBI1, SETD7, A2M, MED13, DTNBP1, UBR4, SNX1, UQCRFS1, TLE1, MASTL, ACTL6A, ANO4, CPTP, EBAG9, YWHAB, PTPRF, CEP97,
RPS18, OXA1L, CCDC142, RAB5B, DIAPH1, ENSG00000285708, MOV10, CAPN1, DLGAP5, PDGFB, RNPS1, DPM3, DPP3, NOCT, CALB2, FKBP1B, PDE3B, PCNX3, KCNA3, KCTD16, SYT14, TMEM263, IGSF10, GNPNAT1, DNAJB6,
SLC6A1, TOP2B, EPG5, DUSP4, KPNA5, CILK1, PAN2, CPD, PLEKHG2, ZNF148, DLC1, FBXO41, ADGRG1, POMT1, TGFBR1, NUDT8, SH3GLB1, TCF25, AKT1, NONO, RBM10, LASP1, COPB2, PLEC, BRD4,
SUPT16H, APOOL, MT-CO2, PCDHA1, SULF2, RXRB, ENSG00000260371, FRMD6, NEXMIF, ZNF680, AFG3L2, EIF5B, YTHDF2, HARBI1, GPR180, MAP6D1, WDR44, CABLES2, PPP1R15B, SRPK2, UBR5, TM9SF4, GPD2, SUGP1, RRP8,
WDR24, CTNNBL1, SHROOM2, AMPH, GOLM1, ENSG00000285245, HES1, KMT2A, DDB1, CRTC1, PAPOLA, PIP4K2A, SLF1, CMTR1, SV2A, POMK, KLHDC10, NSF, NDRG3, ATP6V1C1, TLK1, STT3A, WFS1, ATP2B3, C5,
FYTTD1, DZIP3, LGR4, RASSF8, GRIN2B, ABCC5, ADH5, ABHD10, LRRTM1, SLC6A7, PNMA2, NUFIP1, ESRRG, SNX19, MED12L, USP30, PLEKHM2, NKTR, ZNF382, GOLGA1, SPECC1L, MBD2, INTS3, OXR1, SLC39A6,
SMG1, FAM120A, PDE4B, HTT, KIAA1217, PFKL, FRRS1L, CBLL1, UVRAG, EXOC5, PCDHA4, TEDC1, FBXL5, XBP1, KIF22, SYNRG, TDRP, UTP15, SEMA7A, MRS2, EPHA5, OTUD6B, SLITRK3, SPOCK1, FUNDC2,
DHRS7B, NKAIN2, KLF5, CD81, PMEPA1, SCYL2, DIP2C, ZNF26, ELF1, CAPRIN1, ARHGAP5, ERG28, BRINP3, SEZ6, DOLK, CLOCK, ADAMTS1, S100A4, INSIG1, VIM, PSMB5, UPK3BL1, HAPLN4, ANKRD17, PPP2R5C,
TSPAN14, BTBD9, SPRYD4, ENSG00000285542, SLC25A28, MON1B, ATF6, CAD, RADIL, RANBP6, TBC1D10B, PPP4R3B, TMT1A, TECPR1, PTPRT, ABCA2, REEP4, DNTTIP2, STAC2, ACO2, UBE2V1, COG7, MAD2L1BP, TPX2, DNM3,
RNFT2, LGALS3, SLC25A37, MRPL53, RIC1, CIB1, CELSR2, EFNA1, FKBP5, LARP7, CDC42BPG, MTBP, RRP12, CSMD3, EIF3I, NCAM1, PHF23, IFRD1, KALRN, MYO6, APOB, TMEM101, ANK2, CAMSAP2, TSTD1,
BCL7B, ATF7IP, ZNF654, PSMD9, ZMYM3, APH1B, EXOC6, ENSG00000268643, DCAF8, COPG1, GAS2L3, GPR107, SEPTIN5, FLNA, RMI1, SRR, EI24, AGT, NICN1, MYCBP2, ENPP4, RBM39, DSP, DBNDD1, DOCK9,
MOAP1, COPB1, CLN3, PELP1, ATE1, HLA-DRB1, WDR45, MSI2, ENSG00000290230, ATP9B, SYNE2, DPP10, FGF2, GRIN2A, OBSCN, TMEM268, SETD1B, ENDOD1, FAT4, VEZF1, RAB25, ARGLU1, PPP1CC, EIF5A, NRBP1,
TMEM87A, YIPF4, ANKRD33B, RNF145, INTS6, ZFAND4, SATB1, ANKHD1-EIF4EBP3, ALS2, TUBA1A, PRXL2A, KIF2A, SLC44A2, TIMM10, POM121, LHFPL5, IPMK, UNC13C, NEDD9, DLG1, DDX42, PCYT2, ENSG00000259522, ST8SIA3, PTDSS2,
ZFP28, ADD3, AGAP1, JHY, FOXK2, RAPGEF5, CHGB, NFAT5, LRRC4C, ATP5F1B, ZNF703, PPP1R3C, LYSMD2, MAP4, KLHL7, SPAG1, ZFR, SLC4A8, ENSG00000284461, SIRT2, SENP2, CEP68, SHC1, GAP43, PGAP1,
NRAP, PPP2R3A, KDM3B, CDYL, ARG2, CERS6, ENSG00000281938, CHRM2, HAUS2, GALNT13, TRIP6, AACS, SAP30L, BICRAL, POMGNT2, SYNE1, CHL1, TACC1, NXPE3, RARS1, HMGB1P1, YY1AP1, KLF7, PHF13, DSTYK,
OSBPL11, NUAK1, CBFA2T2, ATP1A3, SCD, GOLM2, BMPR1B, ARHGAP23, VANGL1, DLGAP1, USP37, PTK2, LMO4, MON2, IVNS1ABP, MIA-RAB4B, SPAG9, RNF114, DHX15, ITGA5, EIF4A1, NCS1, VSNL1, KIAA1671, YAF2,
CLIP3, ISM1, PSMC2, ENSG00000203546, PCDHA11, LRTM2, LIMS1, GAD2, ICA1L, OVCA2, CDK5RAP2, TPPP, MAPK1IP1L, TNFRSF21, MICU1, ATXN7L3, AP2M1, CNOT9, OGDH, RAD54B, TET3, CAMKK2, ZNF451, MAP3K2, MPHOSPH10,
SEC62, CARMIL1, TPCN1, TRAPPC10, ZC3H15, GNA13, CNP, CTTN, TOMM70, SRSF10, WDR19, FTL, CAPN15, DNAAF5, DMXL1, DPH1, PPIG, CACNA2D1, CDK8, PRKRA, NFASC, FLNC, SESTD1, MMACHC, MAP1S,
CDC42EP2, ELP3, NDUFAF4, PPID, ADRM1, LCA5, TSTD2, GRIA2, NUP43, RAPGEF1, LDHA, STX4, HYCC2, NNAT, SYTL5, ATXN7L2, TFG, LTBP3, CHRM1, PROCR, DPY19L4, CYLD, TRIM33, GREB1, CLPB,
FASN, MED13L, ELAVL1, CELF4, RBM27-POU4F3, MCL1, TENM4, PPP3CB, NEDD4, ADGRA1, ATP1A2, DHX16, SH3RF1, PATZ1, HEXIM1, NR2F6, DDX17, SLC34A2, PRKDC, HLA-DPA1, PYGB, MFSD6, KIF3B, TRPC1, PPFIA2,
SEC13, SYNPO2L, ESRRA, EDIL3, LUC7L3, ADRA1D, XIAP, ZNF335, SMIM14, UNC13A, CLTCL1, FREM2, TAOK1, RBM33, EFTUD2, TRIM2, GATAD2B, TCEAL1, DPY19L3, MAP1LC3B, HIVEP1, MEF2D, SEPTIN11, PCDHGB7, GTF3C2,
PCDHA7, GABARAPL1, MTERF3, TOM1L2, TET2, CDT1, KTN1, RASA2, AHCYL1, ACSL6, RAD50, GFM2, MYC, ABI1, ENSG00000289685, ADAM22, IGBP1, PCDHB11, XPO6, PCDHGB4, ZNF35, SSBP2, R3HDM4, GPR12, ZNF367,
SAP130, ARHGEF7, TOX4, GAREM1, SCARB2, MARCKS, ARPC5L, WDFY3, ZNF808, PPP1R16B, CIRBP, ATP2C1, TENM2, LRP4, HMBOX1, SEC14L2, ADISSP, RAB4B, LSS, TGOLN2, POLDIP3, PANK3, MYG1, TRAM2, MED23,
MCM6, GABRG2, LRATD2, RNPEPL1, CSTF1, YEATS4, ARL4C, MRPL17, SMARCA4, ETS1, PCDHGA12, PCDHGB6, YTHDC1, TNPO1, NCOA1, OLFM2, MIEF1, AKT2, SYT9, MAP1A, OLFM1, ACLY, STON2, POLR2J2-UPK3BL1, TMOD3,
FMN2, CLTC, PRDX1, TMEM131, PIK3R1, PITPNM2, CANT1, PREX1, SHOC2, LRRC1, CABP1, FAR1, MATR3, PCDH17, L1CAM, GGNBP2, BABAM2, ZDHHC9, INA, MDM4, GGA2, COQ7, PTCD1, ACAD9, USP38,
CHERP, GRIK3, KLHL11, RAB8A, FNDC3A, SIN3A, GRSF1, RBM28, KIF5C, ZDBF2, TTF2, EXT2, SOCS5, MTMR4, ENSG00000283228, VEGFB, SLC10A7, ENSG00000283782, TCF12, SOAT1, PGRMC2, SHISA6, RHPN1, TRAPPC9, TADA2B,
CAPRIN2, HSPA4L, PPM1D, NARS1, ANP32E, ELOVL5, DAG1, PTPRB, DBNL, UBE2M, UBE2L6, FSCN1, PRMT7, B3GNT2, PAX9, TMEM50B, NUDT3, LPIN2, MED16, GNE, USP19, ISOC2, ENSG00000258465, PIP4K2C, PROSER1,
GPATCH8, SKI, SCRN1, SPTLC2, E2F5, MLLT6, PTPRG, CEP170, CLIP2, RFTN2, EMSY, ATG14, KBTBD3, USP42, PRX, CASZ1, NCKIPSD, DCTN2, ENSG00000257341, ANXA6, ATP6V1A, SAFB2, ABCB1, LOC128125822, AMMECR1L,
SAMD12, TBC1D1, SNX29, PAN3

Targets supported by HITS-CLIP, PAR-CLIP (366):
GIGYF1, NXF1, IKZF5, JADE1, SLC5A6, PRR11, ABHD2, MTCL2, RALGAPA1, STAT6, ARID4B, KPNA6, CHD9, SLC38A2, LPP, DENND1A, SEC24B, TUBB2A, SIKE1, GOLPH3, WNK1, VSTM2L, GCN1, SLC7A5, BAZ2A,
CCT8, AGFG2, ADIPOR1, SLC29A1, ZBTB34, CRTC2, CARM1, SF3B2, INO80D, SERBP1, MED19, YY1, RNF44, UBE2E1, AFTPH, CCDC6, RESF1, CBX1, CLPX, CAPZA2, MYLIP, RMND5A, ZNF281, UHMK1, KLHDC3,
BICD2, ANKRD28, TOP3A, SYP, MELK, SIX4, MDM2, PARP14, TIMP2, ATRN, C2CD2L, QSER1, NSD3, CPEB2, RNF7, EIF4EBP2, CTNNB1, GNPTAB, PEA15, UHRF2, MFHAS1, YWHAQ, MTF1, YIPF5, CALM3,
SSR2, GRINA, CERS2, PDCD11, SPRED2, ZNF385A, ARPC5, HNRNPL, RFX7, TMED10, RC3H2, BLTP3A, DCAF6, PPARGC1B, PIAS1, ELMO1, REV3L, REL, MVP, RREB1, PPP2R1A, ADAM17, MSL1, EMP2, SMARCC1,
E2F3, ZFP36L1, YWHAG, MBD6, SEC31A, KLHL8, MYO1B, MCM5, ORC3, OTUD7B, ZNF664, CASK, XPO1, PRPF8, FRY, ADNP, DGLUCY, MYH9, ILF3, FOXJ3, NF1, SEZ6L, WAC, ATG2B, KDM2A,
ZNF609, PHLPP2, YTHDF3, MAP3K9, TUBA1B, NR4A2, HIF1A, LIMA1, UBN2, UBP1, VPS54, XPO5, SYNGR1, PAK5, RASAL2, GAN, NR3C1, SMG7, ARPP19, WDR7, ZBTB4, LIFR, MYT1L, PEG10, NUP98,
INTS6L, ELK4, MT-CYB, SRRM2, HAPSTR1, PAICS, ZMYND11, SRRT, ACTR2, ADAR, JUNB, ILF2, FBXO46, HSPH1, DCBLD2, SRSF1, ENC1, DYNC1LI2, MRPS30, SETD5, CARHSP1, SDC4, OSBPL9, BIRC6, CNOT4,
RALGAPB, ZC3H13, ASH1L, FOXK1, ESYT2, TMEM33, CEP170B, ACIN1, ABCB7, IGF2BP2, EIF4G1, RAC1, MGA, FOXP2, TOPBP1, ACVR1B, DCK, MTUS1, ZNF106, SMG6, RNF216, RC3H1, SRRM1, ZFC3H1, KMT2C,
RARA, DCPH1, MED1, NDUFB4, SLC1A1, DDI2, PHIP, PRRC2A, SF1, ATXN2L, MSH2, MCM2, LIN52, ZFHX3, ATF2, UBE2W, YME1L1, TRAF4, CEP78, PCBP2, PURB, ARK2N, PSD2, NLK, AZI2,
ARL8B, BBX, CDC6, PABIR1, NUP205, TOR1AIP2, ZBTB39, GBA2, CPSF7, KPNA4, HERC1, SMIM13, SMC1A, ALG3, SRGAP1, PDZD8, THBS1, PNISR, RSPRY1, FBL, LIMCH1, ZMIZ1, TDP1, PICALM, CCND1,
BUB3, BCL9L, YIPF3, CAND1, FAM120C, VPS13A, ENO1, ASXL2, NAB2, PDE7A, VIRMA, MTOR, SMARCD1, LNPEP, MAPK8IP3, SUCO, TXNDC11, ASAP1, IGF1R, PLAGL2, PRDM2, PSMB2, NFYC, POLE3, ERBIN,
GAB1, LUZP1, HSP90AB1, MAT2A, ARID5B, AKAP11, UBE2Q1, HP1BP3, POGK, PCNA, RPA1, CDCA3, NFIB, TASOR2, DKK1, DHPS, SMYD5, CXCL16, GNAS, CNOT1, ZNF644, TSN, ARFGAP2, PPRC1, BCL9,
LYSMD3, ARID1A, TM9SF2, CCND2, USP11, NUP153, EIF4B, TBC1D9, FNBP1, MYO18A, TMED4, ACVR2A, SAP18, MDC1, ATP6V1B2, FBXW11, KLF3, TP53INP1, DCP2, FEM1C, RIF1, MEPCE, FOXRED2, RNF213, POLR1A,
BTF3L4, SLC1A4, KMT2D, NFE2L1, TNRC6B, ETF1, NPLOC4, UBE3A, ASPM, CMIP, WASL, RBFOX2, MBNL1, RSL1D1, DYNC1H1, CPEB3, NISCH, UTP18, PPP1R10, FDFT1, IRS2, S100PBP, METAP2, PIK3C2B, UBAP2L,
PHF8, ZHX1, UBE2Z, IER3, EIF2S3, ATP11A, UBTD2, PCDHGA1, SEC16A, DHX32, AGO2, DNAJA1, GABARAP, KIF23, JARID2, LARP4

Targets supported by HITS-CLIP, PAR-CLIP, qCLASH (2):
- EIF4G2 (eukaryotic translation initiation factor 4 gamma 2)
- GDI1 (GDP dissociation inhibitor 1)

Targets supported by HITS-CLIP, qCLASH (3):
HADHA PRKAG2 LPCAT3

Targets supported by Luciferase Reporter Assay (1):
BCL6

Targets supported by Luciferase Reporter Assay, PAR-CLIP, Western Blot (1):
- SOCS1 (suppressor of cytokine signaling 1)

Targets supported by PAR-CLIP (462):
P2RY10, CFAP77, SLC35C1, EIF3D, NSD1, SCAP, TALDO1, BACH2, CLK3, TRAM1, SERPINB9, ZDHHC3, KIF18B, TAF3, S100A11, TNFSF9, ZNF829, S100A10, ATP5MC2, PXN, H2BC7, HNRNPU, DTX4, CLIC5, PTPN23,
MRPL40, SCAMP2, IKBKE, SOX6, POLE, KIF2C, TGIF2, ADPRH, OGFR, SHMT2, HDGF, DNAH2, FEM1B, PRSS23, ANKRD40, LINC03040, RIMOC1, XPNPEP3, SLC11A2, TFDP1, H3-5, HPS4, WDR5, PPTC7, PPP1R12C,
NR4A3, SLC35A2, HDAC5, BRPF1, POLK, BRIP1, TTI1, POLR2C, UPF1, DDX3X, MRI1, KCNN4, UBE2I, VARS1, GALT, FAM76B, ZNF107, IQGAP2, PPP1R3B, NDEL1, CDR2, IRF3, ZNF737, MRPS7, MAPKBP1,
ZNF121, MRPL45, BMP2, TXNL4B, NHSL1, ZBTB35, SNX12, STAM2, SOD2, EPRS1, AEN, USP22, TONSL, CTDSP1, TMUB2, TAB2, FAM124A, PDIA4, ZEB1, CD83, TBC1D25, SASS6, PEX14, WBP1L, MED6,
PFAS, BRF2, ECT2, OXCT1, NOL7, ST3GAL1, ZNF618, UBE2A, LATS1, EXOC1, JADE3, PNKD, SNX11, IER5L, SLC35F6, PALLD, CDC14A, LOC112694756, STS, H2BC5, LYRM1, RGL1, SEH1L, NFATC3, SPRY4,
PHKB, CRY1, TP63, EFCAB14, TOE1, FBXL3, AURKA, CCL2, LIMK1, PALM2AKAP2, THUMPD3, PSMD11, PIEZO1, PXDN, ZC3HAV1, TNF, TBC1D31, BRWD3, WDR59, PRPSAP1, CHTOP, NPTX1, HNRNPC, KIF18A, SH3GL2,
FLII, KAT2A, TJAP1, EOMES, CFL2, INO80E, H3C15, SUFU, NELFE, ZFYVE16, GTF3C3, JMJD1C, PBX1, FHIP1B, IFNGR2, ZC3H10, SAMD1, MLH1, MID1, ERVK3-1, HFE, RETREG2, FBXL17, ATF1, MEN1,
PITHD1, VCPIP1, UBXN1, CYB561A3, DSEL, LDAH, RNF38, ABRAXAS2, TMEM123, MIDN, ZNF180, AFAP1, NFKBIA, PRC1, PHF6, MFN1, AMIGO1, SLCO4A1, IP6K2, DMWD, CKLF, ARHGEF2, PRAME, RNF181, ZNF462,
SACK1G, CCNYL1, GNPDA2, TMED9, VRK2, RABGGTA, LDHB, GFI1, TRIM16L, ZNF558, CDK2, LTAP1, NAA60, FAM135A, SLC39A3, EEA1, SAMD8, RHOF, TXNDC5, PHF10, AKAP10, ALCAM, SLC25A46, IKZF1, ZNF724,
MAPRE1, ELOA, MT-ND1, CNTNAP1, DDA1, ZUP1, PDLIM1, SLC25A25, NIPBL, LRRC58, VKORC1L1, SLC30A8, IST1, FMNL3, TMEM170A, ZNF79, ANO2, ZNF480, HSPA8, RNF111, MKI67, ZNF841, ATG3, AK2, SPHK2,
PPIF, DDOST, GXYLT1, HSPA5, TNRC6A, ANKRD13A, KHNYN, OAS2, BTF3, PFN1, SLC4A11, KIAA2013, URB2, IRF1, ASPH, CHORDC1, ARLN, BICRA, NRAS, ABCF2, MTHFD2, PIP4P1, SLC38A7, CDK12, MEMO1,
PUSL1, PAFAH1B3, CUX1, EFNB1, KLHL9, UCHL3, SRP14, RELA, ZNF426, UBAP1, RPL18, HERC2, NFKB2, NUMA1, TMX3, PMP22, PLA2G3, NAA50, ZBTB47, AGPAT2, ZFX, AGBL5, DESI1, CDK16, TLE5,
SLC43A1, BHLHE22, E2F1, ENSA, ULK4, HMGCR, EHD4, KCNC4, URI1, LPGAT1, CYP26B1, CCDC86, G2E3, CCNK, RLF, SPCS1, IDH1, MED14, HIC1, PIGN, GORAB, PIGQ, METTL1, PIK3C3, BTBD7,
PRKCB, MFSD2A, S1PR2, RAB11A, ARFGAP1, CCNI2, SPIN1, DIDO1, SIRT7, MIER3, TLNRD1, CCR5, ACSS1, ZSCAN12, TRIM21, ZNF776, RAB23, RAD1, SGTA, BPNT2, PRCP, TRAK1, SLC41A1, MRM1, DUSP2,
PSMB3, ERCC6, YDJC, JMY, STARD3NL, PPAT, DYRK3, SPECC1, LGALS3BP, VPS26B, WIZ, RNF185, SLC29A2, CD59, ZBTB24, SETDB1, TEX10, BOD1, RXRA, GZF1, SESN3, USP39, ZNF507, RBMXL1, RPS20,
RABEPK, ZNF526, CERS5, POP1, DROSHA, CFL1, PLCG2, KIRREL1, PRELID3B, SGPP1, RARG, EIF4A3, GLIPR1, CYC1, FZR1, NT5E, PBK, DGCR2, ATN1, SDR39U1, TEX261, WDR33, OSBPL10, PRR14L, MAPKAPK2,
FMNL2, NREP, ZFP1, ORMDL3, KCTD20, DAZAP1, KNSTRN, GEM, KPNA3, ERI2, SERINC3, MRPL48, P4HB, ADARB1, KDM5C, PSAP, RPL36, ZNF143, PIGS, PLA2G4A, HNRNPF, DIP2B, CHD8, MFAP3, DDIT4,
ARF1, PUM3, KIF26B, CHRNA10, SMCR8, ZYG11B, ADGRA2, LATS2, PSMD7, ARHGDIA, HIC2, RNF126, CEBPB, PLK1, TMEM217, GALNT6, FBXO42, ZNF175, LEMD2, RCC1L, KCMF1, SLF2, STRADA, AKT1S1, DIMT1,
RNF187, CCER1, CCNT2, STK35, PELI1, PAFAH2, TTLL12, ENSG00000284292, MGST1, TEDC2, APOL2, MGRN1

Targets supported by qCLASH (1):
ABCC3
